Organism: Homo sapiens
Source: Harmonizome dataset HMDB Metabolites of Enzymes
Set type: metabolite
Association: protein-metabolite associations by manual literature curation
Measurement: association by literature curation

Genes (34):
MTTP MOGAT1 MOGAT2 CPT1A APOE LIPF CPT2 SLC27A1 MGLL PNLIP PNLIPRP2 PNPLA3 LPL LIPA PNPLA4 APOB DGAT1 PNLIPRP1 PLB1 CES1 DGAT2 CEL CD36 LIPG LIPE
P4HB APOA5 APOA1 MOGAT3 CPT1B APOA4 APOC3 LIPC CETP

Gene list: TG(20:4(8Z,11Z,14Z,17Z)/18:3(6Z,9Z,12Z)/20:4(8Z,11Z,14Z,17Z))
Link: http://www.hmdb.ca/metabolites/HMDB55616
